TEC (tec protein tyrosine kinase)
Homo sapiens, PTMsigDB

Category: kinase substrate sites from in vitro kinase-to-phosphosite screens

Substrates and sites (60):
- PSMA2 (proteasome 20S subunit alpha 2): Y57
- NELFE (negative elongation factor complex member E): Y367
- PXN (paxillin): Y88
- RCC1L (RCC1 like): Y216
- MSH2 (mutS homolog 2): Y172
- CFAP97 (cilia and flagella associated protein 97): Y292
- ELP3 (elongator acetyltransferase complex subunit 3): Y132
- TXNRD1 (thioredoxin reductase 1): Y277
- CTNND1 (catenin delta 1): Y257
- CDK11B (cyclin dependent kinase 11B): Y449
- SPTBN1 (spectrin beta, non-erythrocytic 1): Y493
- SMAP2 (small ArfGAP2): Y13
- PCYOX1 (prenylcysteine oxidase 1): Y421
- ACBD3 (acyl-CoA binding domain containing 3): Y492
- PRKCD (protein kinase C delta): Y313
- DPH6 (diphthamine biosynthesis 6): Y97
- PLEC (plectin): Y3225
- GSTP1 (glutathione S-transferase pi 1): Y64
- HNRNPC (heterogeneous nuclear ribonucleoprotein C): Y105
- RIPK1 (receptor interacting serine/threonine kinase 1): Y341
- TIMM44 (translocase of inner mitochondrial membrane 44): Y435
- DSG2 (desmoglein 2): Y968
- LPP (LIM domain containing preferred translocation partner in lipoma): Y297
- LARP1 (La ribonucleoprotein 1, translational regulator): Y622
- TEC (tec protein tyrosine kinase): Y519
- MCM5 (minichromosome maintenance complex component 5): Y248; Y11
- GARS1 (glycyl-tRNA synthetase 1): Y453
- ANXA2 (annexin A2): Y316
- VIM (vimentin): Y53; Y61
- PKM (pyruvate kinase M1/2): Y175
- PSMB5 (proteasome 20S subunit beta 5): Y125; Y133
- LMNA (lamin A/C): Y45; Y211
- ETFB (electron transfer flavoprotein subunit beta): Y192
- COPA (coat protein complex I subunit alpha): Y579
- HNRNPUL1 (heterogeneous nuclear ribonucleoprotein U like 1): Y68
- CCDC124 (coiled-coil domain containing 124): Y38
- CLTC (clathrin heavy chain): Y1477
- ANLN (anillin, actin binding protein): Y671
- SF3A3 (splicing factor 3a subunit 3): Y479
- TXNL4B (thioredoxin like 4B): Y146
- ARHGAP5 (Rho GTPase activating protein 5): Y1109
- PDLIM1 (PDZ and LIM domain 1): Y306
- SMG9 (SMG9 nonsense mediated mRNA decay factor): Y147
- EPB41L2 (erythrocyte membrane protein band 4.1 like 2): Y623
- HNRNPA2B1 (heterogeneous nuclear ribonucleoprotein A2/B1): Y247
- PDHA1 (pyruvate dehydrogenase E1 subunit alpha 1): Y270
- TJAP1 (tight junction associated protein 1): Y277
- POLR2B (RNA polymerase II subunit B): Y845
- PPP5C (protein phosphatase 5 catalytic subunit): Y313
- CKAP4 (cytoskeleton associated protein 4): Y322
- ATP2B1 (ATPase plasma membrane Ca2+ transporting 1): Y1093
- DNAJC5 (DnaJ heat shock protein family (Hsp40) member C5): Y149
- G6PD (glucose-6-phosphate dehydrogenase): Y112
- CNOT9 (CCR4-NOT transcription complex subunit 9): Y23
- RRM1 (ribonucleotide reductase catalytic subunit M1): Y232
- VBP1 (VHL binding protein 1): Y112
- MCRIP1 (MAPK regulated corepressor interacting protein 1): Y41
- GGA2 (golgi associated, gamma adaptin ear containing, ARF binding protein 2): Y269
- ATG2B (autophagy related 2B): Y264
- PRRC2B (proline rich coiled-coil 2B): Y1141
